protein localization to chromatin
Bos taurus, Gene Ontology annotations

Any process in which a protein is transported to, or maintained at, a part of a chromosome that is organized into chromatin.

Identifier: GO:0071168
Synonyms: protein localisation to chromatin
Parent terms: is a protein localization to chromosome
Child terms with annotated genes: protein localization to heterochromatin (2)
Aspect: biological process
Evidence codes: IEA electronic annotation; ISS sequence or structural similarity

Genes annotated directly (4):
- BRD2 (bromodomain containing 2): involved in, ISS
- MRNIP (MRN complex interacting protein): involved in, IEA; ISS
- PLK1 (polo like kinase 1): involved in, ISS; IEA
- RAD21 (RAD21 cohesin complex component): involved in, ISS; IEA

Genes annotated directly: involved in, IEA (12):
BRD3, ERCC6, ESR1, FAM47E, HLTF, INTS6, LEF1, MCM8, TNRC18, TONSL, WAPL, ZMYND8

Further genes annotated to more specific terms (2):
- PPHLN1 (periphilin 1)
- TASOR (transcription activation suppressor)
